Organism: Saccharomyces cerevisiae
Source: YeastEnrichr library GO Biological Process 2018
Set type: genes annotated to a Gene Ontology biological process

Genes (11):
- YCS4 (condensin subunit YCS4)
- BRN1 (condensin subunit BRN1)
- MCD1 (kleisin alpha)
- SMC4 (condensin subunit SMC4)
- YCG1 (condensin subunit YCG1)
- TOP1 (DNA topoisomerase 1)
- SMC2 (condensin subunit SMC2)
- SCC2 (cohesin-loading factor complex subunit SCC2)
- SCC4 (cohesin-loading factor complex subunit SCC4)
- PDS5 (sister chromatid cohesion factor PDS5)
- ECO1 (Eco1p)

Gene set: mitotic chromosome condensation (GO:0007076)
